Organism: Xenopus tropicalis
Source: Gene Ontology annotations
Aspect: biological process
Evidence codes: ISS sequence or structural similarity

Genes annotated directly (1):
- tfap2b (transcription factor AP-2 beta): acts upstream of or within, ISS

GO term: aorta morphogenesis
The process in which the anatomical structures of an aorta are generated and organized. An aorta is an artery that carries blood from the heart to other parts of the body.
Identifier: GO:0035909
Parent terms: is a artery morphogenesis; part of aorta development
